# axon collateral

Organism: Homo sapiens
Source: Harmonizome dataset COMPARTMENTS Text-mining Protein Localization Evidence Scores
Set type: cellular component
Association: protein-cellular component associations from automated text-mining of biomedical literature
Measurement: association by text-mining

Any of the smaller branches of an axon that emanate from the main axon cylinder. (Gene Ontology, GO_0044303)

Genes (108):
TAC1 PVALB IGLL5 CALB1 MARCHF7 TACR1 SST GAD2 CDK20 PLXNA3 CALCA SLC17A6 GRM1 CHAT SPG7 RTN4RL1 TH CALB2 RTN4RL2 PRLHR DCPS PDYN CARTPT GAP43 TACR3
NPS OPN4 NRTN NPY NGF GRM7 LRCH4 TACR2 PORCN ACHE SLC17A7 GRM4 GPHN SLC17A8 TECTA ARPP21 PHLPP1 PLXNA4 SLC18A3 GYPE KIFC3 PENK BCHE GRM5 EPHA5
GRM8 RARS1 REXO2 SLC17A5 DRD2 NPFF RTN4 CHM CA3 PRLH GABBR1 NRP2 GAD1 ROBO2 KIF2A NTS SYT3 SEMA3F BCS1L NOCT KIF17 CSPG5 CDC5L PER3 VIP
ADCY1 OMG GLS BDNF GJA8 COX5A TRPC7 LHB PHGDH GLS2 PTN SDF4 NPTXR GRM2 SYP CLEC3A HCN2 CCK NTF3 ADAMTS2 ANOS1 CLEC2B ADCY8 CHRM3 PROX1
CLEC10A HCN1 POLDIP3 VAMP1 CTNS LAMA3 GNRH1 NOTCH1
